FN3K (Homo sapiens): relations recorded in curated interaction databases

FN3K interacts with AHCY (IntAct) [PMID 28877994]; ALK (IntAct) [PMID 14968112]; CTTN (IntAct) [PMID 28877994]; DDX39A (BioGRID) [PMID 32393512]; DOK2 (BioGRID) [PMID 33961781]; DSCR9 (IntAct) [PMID 35914814]; EYA4 (BioGRID) [PMID 28675297]; GMFG (BioGRID) [PMID 33961781]; MAPT (IntAct) [PMID 35063084]; MTMR14 (BioGRID) [PMID 28675297]; NAPA (IntAct) [PMID 28877994]; NAPG (IntAct) [PMID 28877994]; NPM1 (IntAct) [PMID 14968112]; PHGDH (IntAct) [PMID 28877994]; PLEKHA7 (IntAct) [PMID 28877994]; PRKN (BioGRID) [PMID 35256949]; RBM11 (IntAct) [PMID 35914814]; RPN1 (IntAct) [PMID 28877994]; RPRD1B (IntAct) [PMID 28877994]; RPSA (IntAct) [PMID 28877994]; RRBP1 (IntAct) [PMID 28877994]; RSPRY1 (IntAct) [PMID 28877994]; SAFB (IntAct) [PMID 28877994]; SDC4 (IntAct) [PMID 28877994]; SEC13 (IntAct) [PMID 28877994].
FN3K interacts with SEC23A (IntAct) [PMID 28877994]; SEC23B (IntAct) [PMID 28877994]; SEC24C (IntAct) [PMID 28877994]; SEH1L (IntAct) [PMID 28877994]; SEMA7A (IntAct) [PMID 28877994]; SEPHS1 (IntAct) [PMID 28877994]; SEPTIN2 (IntAct) [PMID 28877994]; SEPTIN7 (IntAct) [PMID 28877994]; SERPINH1 (IntAct) [PMID 28877994]; SET (IntAct) [PMID 28877994]; SETD1A (IntAct) [PMID 28877994]; SF1 (IntAct) [PMID 28877994]; SFPQ (IntAct) [PMID 28877994]; SGF29 (IntAct) [PMID 28877994]; SGTA (IntAct) [PMID 28877994]; SH3GL1 (IntAct) [PMID 28877994]; SH3KBP1 (IntAct) [PMID 28877994]; SHKBP1 (IntAct) [PMID 28877994]; SIPA1L3 (IntAct) [PMID 28877994]; SLBP (IntAct) [PMID 28877994]; SMN1 (IntAct) [PMID 28877994]; SMN2 (IntAct) [PMID 28877994]; SMTN (IntAct) [PMID 28877994]; SNRNP70 (IntAct) [PMID 28877994]; SNW1 (IntAct) [PMID 28877994].
FN3K interacts with SNX9 (IntAct) [PMID 28877994]; SORBS1 (IntAct) [PMID 28877994]; SORBS2 (IntAct) [PMID 28877994]; SPINT1 (IntAct) [PMID 28877994]; SPTAN1 (IntAct) [PMID 28877994]; SPTBN1 (IntAct) [PMID 28877994]; SQSTM1 (IntAct) [PMID 28877994]; SRC (IntAct) [PMID 28877994]; SRRM2 (IntAct) [PMID 28877994]; SRRT (IntAct) [PMID 28877994]; SSR1 (IntAct) [PMID 28877994]; STOML2 (IntAct) [PMID 28877994]; STON2 (IntAct) [PMID 28877994]; ZRANB1 (BioGRID) [PMID 35944360].